Organism: Homo sapiens
Source: Enrichr library Rummagene signatures
Set type: gene sets mined from supplementary tables of open-access papers
Resource: https://rummagene.com/

Labelled down (427):
RPL12, COL4A5, INIP, FMO3, SERPINI2, EFHD1, SYAP1, LMO4, LRRC2, CDC16, PER2, BMI1, SNX14, PZP, TAF1C, RPS3, MICAL3, TTF2, SLC4A8, ITGA2, FBXO9, ALDH3B1, ALPP, MCM8, DUSP19,
SEMA3C, PCDHB9, TNFRSF19, TBC1D32, MORF4L2, SNAPC1, P3H3, CFAP46, DEGS2, LGALS3, ZNF124, SLC15A2, GALNT3, PATJ, MST1L, RPLP0P6, MAOB, ADH1C, CYP51A1, WNT5B, TRA2A, ATP5IF1, FAABTP, CATSPER2, SPRY2,
ICA1, POLR2J3, NELL2, MICA, SCD, ALDH3A1, SNRPN, PERP, KLF5, SERP1, CFAP68, ABCC5, LRP11, TBC1D8, CAST, OGA, LRIG1, ATP1A1, ADHFE1, RPS17, ELAPOR1, N4BP2L2, TTLL3, KRT15, NDUFC2,
ADPRS, TMEM9, CTSC, ARHGAP18, FAM217B, SSBP4, ZNF136, MSH3, GSTA3, ATP2A2, RBM6, NUCB2, HSD17B7, ALDH3A2, ATP6V1B1, NOS2, UGT2B4, SLITRK6, GSTA1, SEC14L3, NTS, PKD2, UGT2B10, MAPK8IP3, SF3B1,
MRPL57, SYNE1, APP, ANK3, SLC31A1, TTC14, CREB1, CAPS2, RAD51B, NDUFA5, POLR2J2, SEMA3E, AKR1C1, GOLGA2, RABL2B, ADH7, ALCAM, SLC35E2B, MYO5C, SCGB3A2, PAPSS1, DDX17, CXCL6, FCGBP, DNAH7,
RPLP0, CHKB, MEGF6, AHR, TEP1, WBP1, HBG1, FOLR1, UGT2B11, GRIN3B, TOX3, CHAD, SRRM1, GNPNAT1, AMY1C, KCNH6, NEK11, DYNC2H1, LY6H, TSPOAP1, UGT2A1, H2AJ, AMY1B, SELENOP, SLC38A2,
XBP1, IRX2, PPOX, NDUFAF7, AKR1C2, POMT1, STXBP4, WSB1, TRIM2, FMO2, AKR1C4, LDHB, XRCC2, IDS, MGP, PRDX6, MBTPS1, UGT2B17, GCLC, TARBP1, AHI1, PLEKHS1, RBM5, HBG2, OFD1,
MCCC1, DNALI1, F3, TTC16, SPON2, RPLP1, ITLN2, SEC63, CYP4B1, ASIC1, PFN2, APLP2, ARHGEF4, MLPH, HAGHL, CROCC, GSTA2, AMY1A, SULT1A2, EFNB3, SH3BGRL, MGST1, HMGB1, SLC25A29, SELENBP1,
PCYOX1, CDK5RAP3, DNAH10, CPD, CLDN1, PPL, ITLN1, USP14, NMNAT1, CDK10, ITGB5, SLC7A11, NFIA, GBP2, LRRFIP1, SLC6A16, KCNJ16, SCN11A, SRSF7, CSAD, TSC22D1, KLK11, GSTA5, SLC27A2, PTPRZ1,
DDX5, COL7A1, RBBP4, FAXDC2, RPL30, BNIPL, UGT2B28, CAT, EVI5, ZFHX2, SQLE, PROS1, SUV39H2, LAMA5, SCGB1A1, SPAG8, COMMD3-BMI1, NDUFC2-KCTD14, SERPINF1, FABP4, ZNF670, UGT2B7, SH3YL1, TEF, PER3,
ADH1B, IL18, POLR2J, LTF, SHCBP1, RPL8, RYR3, SLC1A5, PCDHB10, SFTPB, CIRBP, PLEKHH1, GNAS, CLK1, ALDH1A1, IARS1, PPP2CB, SCARB2, ABCA13, KRT5, RPL9, SULT1A4, TTC17, UAP1, PPP1R16A,
ASTN2, SMG1, CTNNAL1, RPL18, OGT, TMEM14A, DAPP1, AIRE, MAGED2, EFEMP1, GADD45G, CYP26A1, NIN, SNURF, CLTC, FKBP14, CLK4, NXF2B, DNAI1, PCDH17, DLEC1, CGN, SLC22A4, ADCY9, KLHDC2,
TTC3, MPZL2, FANK1, AUTS2, TCERG1, GBP1, PTGFR, CLCA2, CMKLR2, NT5C2, MICB, SLC35E2A, UGT2B15, EFHC1, ELP1, EYA1, ACADM, ZNF454, GABPB2, CLSTN1, SPTLC1, MST1, C3, HECTD1, GPR155,
MS4A8, PCBP2, DYNLRB1, CHRNA5, KBTBD7, MXD4, ING5, LYZ, NEIL1, CD164, FNBP4, PRICKLE2, LIPT1, SLC4A4, DMC1, CEP126, FGFR3, FOXA1, CYP2J2, MUC15, SCNN1A, ENPP5, SLF2, RSU1, FLNB,
FMNL2, PRNP, TMEM17, CNN3, RPL7, C2CD5, ARHGEF28, ALPI, DNAJA4, SLC26A4, ASAH1, APOC1, EEF2K, N4BP2, SLC16A9, POLK, FTO, POGZ, ITM2A, AMY2B, NARF, PILRB, IFT172, SLC2A10, TRPV4,
CCND1, ZDHHC8, CLU, BLZF1, LIPA, ITCH, NFAT5, HBE1, CHST9, ZNF561, SCARA3, CYP4F3, PCSK5, SULT1A3, VPS41, SCIN, SLC23A1, PIP4K2B, TOMM20, RPL10A, POLH, SACM1L, ADH1A, ZNF266, HNMT,
AMY2A, FLRT3, SCGB3A1, DZANK1, CLDN8, FABP6, AKR1C3, PHIP, CXCL5, ALPG, TMEM245, MUC5B, KIF21A, NXF2, TLR5, RABL2A, EPHX1, CCNL2, NFATC3, PIAS3, GBP3, ZNF562, OXTR, TNFRSF25, SPAG6,
STK36, SULT1A1

Gene list: PMC3637641-1465-9921-14-38-S3.xlsx-BRONCH DOWN-Unnamed 6
Study: PMC3637641
